Organism: Mus musculus
Source: miEAA, miRPathDB GO Biological process mature

microRNAs (5):
- mmu-miR-151-3p
- mmu-miR-1a-3p
- mmu-miR-206-3p
- mmu-miR-378b
- mmu-miR-463-3p

microRNA set: response to insulin
